Decreased Total Retina Thickness (MP:0011965)
Mus musculus, Enrichr library KOMP2 Mouse Phenotypes 2022

Set type: genes associated with a phenotype
Resource: https://www.mousephenotype.org/

Genes (132):
- Hrh4 (histamine receptor H4)
- Epc2 (enhancer of polycomb homolog 2)
- Mapkap1 (mitogen-activated protein kinase associated protein 1)
- Strn4 (striatin, calmodulin binding protein 4)
- Ccdc181 (coiled-coil domain containing 181)
- Kansl1l (KAT8 regulatory NSL complex subunit 1-like)
- Dbnl (drebrin-like)
- Taf6 (TATA-box binding protein associated factor 6)
- Sarnp (SAP domain containing ribonucleoprotein)
- Tatdn2 (TatD DNase domain containing 2)
- Lamtor5 (late endosomal/lysosomal adaptor, MAPK and MTOR activator 5)
- Rspo1 (R-spondin 1)
- Pde4dip (phosphodiesterase 4D interacting protein (myomegalin))
- Nudt5 (nudix hydrolase 5)
- Efcab14 (EF-hand calcium binding domain 14)
- Zbtb5 (zinc finger and BTB domain containing 5)
- Pdhx (pyruvate dehydrogenase complex, component X)
- Rd3 (retinal degeneration 3)
- Prkab1 (protein kinase, AMP-activated, beta 1 non-catalytic subunit)
- Bscl2 (BSCL2 lipid droplet biogenesis associated, seipin)
- Nacc1 (nucleus accumbens associated 1, BEN and BTB (POZ) domain containing)
- Chpf (chondroitin polymerizing factor)
- Cyp7b1 (cytochrome P450, family 7, subfamily b, polypeptide 1)
- Mmd (monocyte to macrophage differentiation-associated)
- Asb8 (ankyrin repeat and SOCS box-containing 8)
- Pgam5 (phosphoglycerate mutase family member 5)
- Dusp11 (dual specificity phosphatase 11 (RNA/RNP complex 1-interacting))
- Aph1a (aph1 homolog A, gamma secretase subunit)
- Ino80d (INO80 complex subunit D)
- Sdc2 (syndecan 2)
- Mtmr12 (myotubularin related protein 12)
- Trim3 (tripartite motif-containing 3)
- Plscr1 (phospholipid scramblase 1)
- Gnb1 (guanine nucleotide binding protein (G protein), beta 1)
- Mapt (microtubule-associated protein tau)
- Ncs1 (neuronal calcium sensor 1)
- G3bp1 (G3BP stress granule assembly factor 1)
- Gins4 (GINS complex subunit 4)
- Bcl7b (B cell CLL/lymphoma 7B)
- Mphosph9 (M-phase phosphoprotein 9)
- Rabgap1 (RAB GTPase activating protein 1)
- Laptm4a (lysosomal-associated protein transmembrane 4A)
- Mbd5 (methyl-CpG binding domain protein 5)
- Ap1ar (adaptor-related protein complex 1 associated regulatory protein)
- Sun1 (Sad1 and UNC84 domain containing 1)
- Ndufa8 (NADH:ubiquinone oxidoreductase subunit A8)
- Hmmr (hyaluronan mediated motility receptor (RHAMM))
- Nudt13 (nudix hydrolase 13)
- Dhx40 (DEAH-box helicase 40)
- Slc44a1 (solute carrier family 44, member 1)
- Atxn7l3 (ataxin 7-like 3)
- Klk5 (kallikrein related-peptidase 5)
- Wrnip1 (Werner helicase interacting protein 1)
- Ptbp2 (polypyrimidine tract binding protein 2)
- Setx (senataxin)
- Kank1 (KN motif and ankyrin repeat domains 1)
- Med25 (mediator complex subunit 25)
- Fastkd2 (FAST kinase domains 2)
- Iqce (IQ motif containing E)
- Tnks (tankyrase, TRF1-interacting ankyrin-related ADP-ribose polymerase)
- Zscan21 (zinc finger and SCAN domain containing 21)
- Rps6kc1 (ribosomal protein S6 kinase C1)
- Csk (c-src tyrosine kinase)
- Vps37d (vacuolar protein sorting 37D)
- Ctsh (cathepsin H)
- Tlcd3b (TLC domain containing 3B)
- Mogat1 (monoacylglycerol O-acyltransferase 1)
- Bmp4 (bone morphogenetic protein 4)
- Nek1 (NIMA (never in mitosis gene a)-related expressed kinase 1)
- Jcad (junctional cadherin 5 associated)
- Mmp11 (matrix metallopeptidase 11)
- Ftsj1 (FtsJ RNA 2'-O-methyltransferase 1)
- Pigq (phosphatidylinositol glycan anchor biosynthesis, class Q)
- Ackr3 (atypical chemokine receptor 3)
- Slc25a10 (solute carrier family 25 (mitochondrial carrier, dicarboxylate transporter), member 10)
- Pom121 (nuclear pore membrane protein 121)
- Large2 (LARGE xylosyl- and glucuronyltransferase 2)
- Gngt2 (guanine nucleotide binding protein (G protein), gamma transducing activity polypeptide 2)
- Ndufs7 (NADH:ubiquinone oxidoreductase core subunit S7)
- Ankrd27 (ankyrin repeat domain 27)
- Nup62 (nucleoporin 62)
- Nr1d1 (nuclear receptor subfamily 1, group D, member 1)
- Rnf10 (ring finger protein 10)
- Dcaf7 (DDB1 and CUL4 associated factor 7)
- Trib2 (tribbles pseudokinase 2)
- Timp2 (tissue inhibitor of metalloproteinase 2)
- Cep19 (centrosomal protein 19)
- Eif4h (eukaryotic translation initiation factor 4H)
- Rnf38 (ring finger protein 38)
- Dbn1 (drebrin 1)
- Mrm2 (mitochondrial rRNA methyltransferase 2)
- Ap4e1 (adaptor-related protein complex AP-4, epsilon 1)
- Wdsub1 (WD repeat, SAM and U-box domain containing 1)
- Mif4gd (MIF4G domain containing)
- Lct (lactase)
- Ube3c (ubiquitin protein ligase E3C)
- Adipor1 (adiponectin receptor 1)
- Rnf44 (ring finger protein 44)
- Ginm1 (glycoprotein integral membrane 1)
- Csnk1g2 (casein kinase 1, gamma 2)
- Wsb2 (WD repeat and SOCS box-containing 2)
- Trim59 (tripartite motif-containing 59)
- Adgrg7 (adhesion G protein-coupled receptor G7)
- Yipf5 (Yip1 domain family, member 5)
- Cstb (cystatin B)
- Chst10 (carbohydrate sulfotransferase 10)
- Ankrd10 (ankyrin repeat domain 10)
- Gkap1 (G kinase anchoring protein 1)
- Mpp2 (membrane protein, palmitoylated 2 (MAGUK p55 subfamily member 2))
- Emg1 (EMG1 N1-specific pseudouridine methyltransferase)
- Mccc1 (methylcrotonoyl-Coenzyme A carboxylase 1 (alpha))
- Timm50 (translocase of inner mitochondrial membrane 50)
- Iqsec3 (IQ motif and Sec7 domain 3)
- Bahd1 (bromo adjacent homology domain containing 1)
- Lypla1 (lysophospholipase 1)
- Hibadh (3-hydroxyisobutyrate dehydrogenase)
- Dyrk1b (dual-specificity tyrosine phosphorylation regulated kinase 1b)
- Aldoa (aldolase A, fructose-bisphosphate)
- Cant1 (calcium activated nucleotidase 1)
- Sbk1 (SH3-binding kinase 1)
- Ppp2cb (protein phosphatase 2 (formerly 2A), catalytic subunit, beta isoform)
- Pkig (protein kinase inhibitor, gamma)
- App (amyloid beta precursor protein)
- Zdhhc5 (zinc finger, DHHC domain containing 5)
- Thra (thyroid hormone receptor alpha)
- Parp1 (poly (ADP-ribose) polymerase family, member 1)
- Lep (leptin)
- Npepps (aminopeptidase puromycin sensitive)
- Ccnt2 (cyclin T2)
- Brd4 (bromodomain containing 4)
- Ywhab (tyrosine 3-monooxygenase/tryptophan 5-monooxygenase activation protein, beta polypeptide)
- Abitram (actin binding transcription modulator)
